carnosine biosynthetic process
Xenopus tropicalis, Gene Ontology annotations

The chemical reactions and pathways resulting in the formation of the dipeptide beta-alanyl-L-histidine (carnosine).

Identifier: GO:0035499
Synonyms: carnosine anabolism; carnosine biosynthesis; carnosine formation; carnosine synthesis
Parent terms: is a amino acid biosynthetic process; is a carnosine metabolic process; is a carboxylic acid biosynthetic process
Aspect: biological process
Evidence codes: IEA electronic annotation

Genes annotated directly (1):
- carns1 (carnosine synthase 1): acts upstream of or within, IEA
